regulation of Arp2/3 complex-mediated actin nucleation
Danio rerio, Gene Ontology annotations

Any process that modulates the frequency, rate or extent of actin nucleation mediated by the Arp2/3 complex and interacting proteins.

Identifier: GO:0034315
Parent terms: is a regulation of actin nucleation
Regulates: regulates Arp2/3 complex-mediated actin nucleation
Child terms with annotated genes: positive regulation of Arp2/3 complex-mediated actin nucleation (4)
Aspect: biological process
Evidence codes: IBA biological aspect of ancestor; IEA electronic annotation

Genes annotated directly (3):
- ap1ar (adaptor related protein complex 1 associated regulatory protein): involved in, IEA
- brk1 (BRICK1 subunit of SCAR/WAVE actin nucleating complex): involved in, IBA
- si:dkey-23k10.3 (si:dkey-23k10.3): involved in, IBA

Further genes annotated to more specific terms (4):
- zgc:109889 (zgc:109889)
- wasf3a (WASP family member 3a)
- si:ch73-362m14.4 (si:ch73-362m14.4)
- wasf2 (WASP family member 2)
